Organism: Homo sapiens
Source: miEAA, miRPathDB GO Cellular component mature

microRNAs (1):
hsa-miR-4468

microRNA set: endoplasmic reticulum quality control compartment
